GO term: fibroblast growth factor receptor activity
Species: Homo sapiens
Database: Gene Ontology annotations
Description: Combining with a fibroblast growth factor receptor ligand and transmitting the signal across the plasma membrane to initiate a change in cell activity.
Identifier: GO:0005007
Synonyms: FGF receptor activity; FGF-activated receptor activity; FGFR; fibroblast growth factor-activated receptor activity
Parent terms: is a transmembrane receptor protein tyrosine kinase activity
Aspect: molecular function
Evidence codes: IBA biological aspect of ancestor; IDA direct assay; IEA electronic annotation; IGI genetic interaction; IMP mutant phenotype; NAS non-traceable author statement; TAS traceable author statement

Genes annotated directly (5):
- FGFR1 (fibroblast growth factor receptor 1): enables, TAS PMID:10748122; IDA PMID:18480409; IDA PMID:20133753; TAS PMID:2167437; 2 more
- FGFR2 (fibroblast growth factor receptor 2): enables, IGI with FGF2 PMID:10830168; NAS PMID:1400433; IDA PMID:15629145; NAS PMID:1697263; 4 more
- FGFR3 (fibroblast growth factor receptor 3): enables, TAS PMID:10918587; IMP PMID:8663044; IEA; IBA
- FGFR4 (fibroblast growth factor receptor 4): enables, IGI with FGF19 PMID:10525310; TAS PMID:10918587; IDA PMID:18480409; IDA PMID:21653700; 3 more
- FGFRL1 (fibroblast growth factor receptor like 1): enables, IDA PMID:12813049; IBA; IEA
